Transcription factor: CEBPG (CCAAT enhancer binding protein gamma)
Species: Homo sapiens
Database: ChEA3, ARCHS4 co-expression library
Content: the 300 genes whose expression follows the factor's most closely across public RNA-seq samples

Co-expressed genes (300):
TRIB3, ATF4, GARS1, ASNS, UBA2, SHMT2, AARS1, KLHL15, XPOT, MTHFD2, HSPA9, SLC3A2, TOMM20, YARS1, SARS1, TARS1, MARS1, CHAC1, SLC7A1, EIF4EBP1, PSAT1, RPL4, SLC1A5, DNAJB11, PHGDH,
ZNF711, CANX, HMGN1, PSMD8, C1QBP, SERBP1, ARF1, ETF1, PRELID1, SNRPB, LSM14A, PTP4A1, HNRNPC, EIF5, PANK3, TCEA1, IARS1, DDX21, ZNF664, KDELR2, EEF2, VDAC2, SMC1A, PCK2, AMBP,
CCT4, PPP2CA, GFPT1, CDC25A, TM9SF3, EXO1, TMED2, IRS4, RSL24D1, NR1H4, CCT2, FAM168B, ZNF768, COCH, KIF5B, NONO, UBQLN1, C5AR2, SAE1, MRFAP1, HNRNPK, IPO7, PTGES3, CCT7, SAFB,
SEC13, ASNSP1, NACA, SLC43A1, GPT2, CCT6A, KCTD15, AFG3L2, SRSF1, EPRS1, RANBP1, LRRC59, CRKL, SSRP1, YES1, TFG, FEM1B, NARS1, SEPHS2, AEN, RAB10, PTPN11, ZNF146, CCT3, HNRNPL,
AHCY, CAPRIN1, UQCRFS1, EIF4H, PSPH, HSPD1, YBX1, ATP5F1B, TRAP1, RPN1, WDR5, LMNB1, YIF1A, NEMP1, LONP1, DESI2, EIF3A, HNRNPF, EEF1G, RHEB, PYCR1, CLRN3, COX5A, MRPS35, LRPPRC,
PDIA4, WDR45B, RPS4X, PPP1R8, CA5A, SLC39A14, SMG5, URI1, GLO1, ETFA, PHB2, SLC25A3, LSM4, HSPA5, PCSK7, SURF4, CHCHD2, ORAI2, RER1, RBM22P2, MCF2L2, NUP205, NPFFR1, UQCRC1, TMX2,
TM4SF5, CCDC122, ARL5B, TMPO, ZNF703, KDM5C, NFE2L1, RRN3, LMNB2, MRPL37, SCFD1, EIF4A3, TNFRSF10B, PRMT1, TMEFF1, ICMT, HOXB9, CDK16, MCMBP, MRPL12, HNRNPAB, SEC61A1, KIR3DX1, FKBP4, BCAS4,
DHX9, MRPL11, DOLPP1, MCM4, UBE2E1, RBM42, AP2B1, CYC1, H1-0, TCF23, DDIT4, CNR2, MLEC, SLC25A1, E2F1, EIF2S2, MAZ, FUBP3, RACGAP1, SLC51B, HNRNPA1P54, RAN, CYCS, PDIA3, PES1,
TNPO1, HNRNPU, ADRM1, SQLE, PKD1L2, HYOU1, MCM7, EIF1, RPS6KA5, RCC1, NUP153, HASPIN, ALKBH5, FOXC1, BAIAP2L1, DHFR, PA2G4, RILPL1, WTIP, SESN2, PPP5D1P, TSLIG3C, EIF4A1, XRCC6, ZBTB21,
RNF187, RAD23B, MORN3, NAA50, SLBP, IARS2, PDIA6, PCNA, FANCI, NUDT21, LARS1, ZMYND19, APOA2, ASGR2, DEK, HTATSF1, GRPEL2, TCP1, ILF2, CCDC47, GORASP2, URB2, HSD17B10, ISL2, VDAC1,
FAM228B, SLC38A1, PCDHB1, EIF4B, ATAD2, MPV17L, EIF4G2, P4HB, COPS3, AP4S1, ABCA9, TOGARAM2, TTC7B, FAM221A, ZNF26, TRIM73, NLRP12, NUP133, SLC27A1, HCAR1, PRKDC, SLFN12L, RPS17, AKIRIN1, TMEM266,
CARS1, ODC1, ZBTB8B, ZNF556, HDGF, CNBP, TBXA2R, PRC1, MEFV, KLF5, HOXD10, POP7, BTF3, ADAMTSL3, WFDC1, IPO5, ELOCP4, GHITM, MTHFD1L, NMTRS-TGA3-1, IGHD1-1, IGHD1-14, IGHD1-20, IGHD1-26, IGHD1-7
